# TG(24:1(15Z)/22:5(4Z,7Z,10Z,13Z,16Z)/24:1(15Z))

Organism: Homo sapiens
Source: Harmonizome dataset HMDB Metabolites of Enzymes
Set type: metabolite
Association: protein-metabolite associations by manual literature curation
Measurement: association by literature curation

Genes (34):
PNPLA3, PNLIPRP2, DGAT1, APOA1, APOE, P4HB, LIPF, CD36, CPT2, CEL, APOB, MOGAT1, CPT1B, MOGAT3, APOA4, MOGAT2, LIPG, LPL, APOC3, APOA5, DGAT2, LIPE, MTTP, SLC27A1, LIPC,
LIPA, MGLL, PLB1, PNLIP, PNLIPRP1, CPT1A, PNPLA4, CETP, CES1

Link: http://www.hmdb.ca/metabolites/HMDB52269
